mitotic recombination: decreased
Saccharomyces cerevisiae S288C, Saccharomyces Genome Database phenotype annotations

Measures of the rate of recombination or total recombination observed during the mitotic cell cycle.

Child terms with annotated genes: mitotic recombination: decreased (bleomycin) (1); mitotic recombination: decreased (aflatoxin B1) (1); mitotic recombination: decreased (4-nitroquinoline N-oxide) (1); mitotic recombination: decreased (methyl methanesulfonate) (5)

Genes whose perturbation gives this phenotype (142):
- MDM10 (Mdm10p): null, systematic mutation set, spontaneous direct-repeat hypo-recombination identified using a high-throughput replica-pinning tech PMID:32265288
- ACM1 (Acm1p): null, systematic mutation set, spontaneous direct-repeat hypo-recombination identified using a high-throughput replica-pinning tech PMID:32265288
- YML012C-A: null, systematic mutation set, spontaneous direct-repeat hypo-recombination identified using a high-throughput replica-pinning tech PMID:32265288
- CIN1 (Cin1p): null, systematic mutation set, spontaneous direct-repeat hypo-recombination identified using a high-throughput replica-pinning tech PMID:32265288
- NPL3 (mRNA-binding protein NPL3): null, systematic mutation set, spontaneous direct-repeat hypo-recombination identified using a high-throughput replica-pinning tech PMID:32265288
- RAD1 (ssDNA endodeoxyribonuclease RAD1): null, classical genetics PMID:8849883
- MRX15 (Mrx15p): null, systematic mutation set, spontaneous direct-repeat hypo-recombination identified using a high-throughput replica-pinning tech PMID:32265288
- THP2 (Thp2p): null, homozygous diploid, decreased levels of PCR-mediated gene conversion PMID:19503795
- FIT2 (Fit2p): null, systematic mutation set, spontaneous direct-repeat hypo-recombination identified using a high-throughput replica-pinning tech PMID:32265288
- CIK1 (Cik1p): null, systematic mutation set, spontaneous direct-repeat hypo-recombination identified using a high-throughput replica-pinning tech PMID:32265288
- BEM1 (phosphatidylinositol-3-phosphate-binding protein BEM1): null, systematic mutation set, spontaneous direct-repeat hypo-recombination identified using a high-throughput replica-pinning tech PMID:32265288
- YEL045C: null, systematic mutation set, spontaneous direct-repeat hypo-recombination identified using a high-throughput replica-pinning tech PMID:32265288
- NAT3 (peptide alpha-N-acetyltransferase complex B subunit NAT3): null, classical genetics, reduced rate of gene conversion relative to wt cells using a lys2BA::URA3::lys2BG direct repeat on c PMID:37331807
- ARG7 (glutamate N-acetyltransferase): null, systematic mutation set, spontaneous direct-repeat hypo-recombination identified using a high-throughput replica-pinning tech PMID:32265288
- BUD20 (Bud20p): null, systematic mutation set, spontaneous direct-repeat hypo-recombination identified using a high-throughput replica-pinning tech PMID:32265288
- UGO1 (mitofusin complex protein UGO1): null, systematic mutation set, spontaneous direct-repeat hypo-recombination identified using a high-throughput replica-pinning tech PMID:32265288
- UBP15 (ubiquitin-specific protease UBP15): null, systematic mutation set, spontaneous direct-repeat hypo-recombination identified using a high-throughput replica-pinning tech PMID:32265288
- BRE4 (Bre4p): null, systematic mutation set, spontaneous direct-repeat hypo-recombination identified using a high-throughput replica-pinning tech PMID:32265288
- TCD1 (tRNA threonylcarbamoyladenosine dehydratase): null, systematic mutation set, spontaneous direct-repeat hypo-recombination identified using a high-throughput replica-pinning tech PMID:32265288
- THP1 (Thp1p): null, homozygous diploid, decreased levels of PCR-mediated gene conversion PMID:19503795; null, systematic mutation set, spontaneous direct-repeat hypo-recombination identified using a high-throughput replica-pinning tech PMID:32265288
- YGR139W: null, systematic mutation set, spontaneous direct-repeat hypo-recombination identified using a high-throughput replica-pinning tech PMID:32265288
- VPS60 (Vps60p): null, systematic mutation set, spontaneous direct-repeat hypo-recombination identified using a high-throughput replica-pinning tech PMID:32265288
- CCR4 (CCR4-NOT core exoribonuclease subunit CCR4): null, systematic mutation set, spontaneous direct-repeat hypo-recombination identified using a high-throughput replica-pinning tech PMID:32265288
- YPR099C (uncharacterized protein): null, systematic mutation set, spontaneous direct-repeat hypo-recombination identified using a high-throughput replica-pinning tech PMID:32265288
- PDR16 (phosphatidylinositol transporter): null, systematic mutation set, spontaneous direct-repeat hypo-recombination identified using a high-throughput replica-pinning tech PMID:32265288
- RPS16A (40S ribosomal protein uS9 RPS16A): null, systematic mutation set, spontaneous direct-repeat hypo-recombination identified using a high-throughput replica-pinning tech PMID:32265288
- RNR1 (ribonucleotide-diphosphate reductase subunit RNR1): null, systematic mutation set, spontaneous direct-repeat hypo-recombination identified using a high-throughput replica-pinning tech PMID:32265288
- MSH2 (mismatch repair ATPase MSH2): null, classical genetics PMID:8849883
- RAD10 (DNA repair protein RAD10): null, classical genetics PMID:8849883
- CDC40 (Cdc40p): null, systematic mutation set, spontaneous direct-repeat hypo-recombination identified using a high-throughput replica-pinning tech PMID:32265288
- YEL014C (uncharacterized protein): null, systematic mutation set, spontaneous direct-repeat hypo-recombination identified using a high-throughput replica-pinning tech PMID:32265288
- HMT1 (protein-arginine omega-N methyltransferase HMT1): overexpression, classical genetics, decrease in intrachromosomal recombination in the rDNA locus PMID:17158743
- LRP1 (Lrp1p): null, classical genetics PMID:12421302; null, systematic mutation set, spontaneous direct-repeat hypo-recombination identified using a high-throughput replica-pinning tech PMID:32265288
- HFI1 (Hfi1p): null, systematic mutation set, spontaneous direct-repeat hypo-recombination identified using a high-throughput replica-pinning tech PMID:32265288
- IRC21 (Irc21p): null, classical genetics, recombination frequency is significantly reduced in the null mutant using several DSB repair assays PMID:38995433
- FMP49 (Fmp49p): null, systematic mutation set, spontaneous direct-repeat hypo-recombination identified using a high-throughput replica-pinning tech PMID:32265288
- RPS18B (40S ribosomal protein uS13 RPS18B): null, systematic mutation set, spontaneous direct-repeat hypo-recombination identified using a high-throughput replica-pinning tech PMID:32265288
- NGG1 (histone acetyltransferase NGG1): null, systematic mutation set, spontaneous direct-repeat hypo-recombination identified using a high-throughput replica-pinning tech PMID:32265288
- TSL1 (trehalose 6-phosphate synthase/phosphatase complex subunit): null, systematic mutation set, spontaneous direct-repeat hypo-recombination identified using a high-throughput replica-pinning tech PMID:32265288
- KNH1 (Knh1p): null, systematic mutation set, spontaneous direct-repeat hypo-recombination identified using a high-throughput replica-pinning tech PMID:32265288
- YCK1 (serine/threonine protein kinase YCK1): null, systematic mutation set, spontaneous direct-repeat hypo-recombination identified using a high-throughput replica-pinning tech PMID:32265288
- URA1 (dihydroorotate dehydrogenase): null, systematic mutation set, spontaneous direct-repeat hypo-recombination identified using a high-throughput replica-pinning tech PMID:32265288
- RTC3 (Rtc3p): null, systematic mutation set, spontaneous direct-repeat hypo-recombination identified using a high-throughput replica-pinning tech PMID:32265288
- BUB1 (protein kinase BUB1): null, systematic mutation set, spontaneous direct-repeat hypo-recombination identified using a high-throughput replica-pinning tech PMID:32265288
- SHE4 (She4p): null, systematic mutation set, spontaneous direct-repeat hypo-recombination identified using a high-throughput replica-pinning tech PMID:32265288
- GLY1 (threonine aldolase GLY1): null, systematic mutation set, spontaneous direct-repeat hypo-recombination identified using a high-throughput replica-pinning tech PMID:32265288
- HIS5 (histidinol-phosphate transaminase): null, systematic mutation set, spontaneous direct-repeat hypo-recombination identified using a high-throughput replica-pinning tech PMID:32265288
- PHO85 (cyclin-dependent serine/threonine-protein kinase PHO85): null, systematic mutation set, spontaneous direct-repeat hypo-recombination identified using a high-throughput replica-pinning tech PMID:32265288
- SWI3 (Swi3p): null, systematic mutation set, spontaneous direct-repeat hypo-recombination identified using a high-throughput replica-pinning tech PMID:32265288
- YDR157W (uncharacterized protein): null, systematic mutation set, spontaneous direct-repeat hypo-recombination identified using a high-throughput replica-pinning tech PMID:32265288
- VCX1 (Vcx1p): null, systematic mutation set, spontaneous direct-repeat hypo-recombination identified using a high-throughput replica-pinning tech PMID:32265288
- AIM39 (Aim39p): null, systematic mutation set, spontaneous direct-repeat hypo-recombination identified using a high-throughput replica-pinning tech PMID:32265288
- ATP15 (F1F0 ATP synthase subunit epsilon): null, systematic mutation set, spontaneous direct-repeat hypo-recombination identified using a high-throughput replica-pinning tech PMID:32265288
- HSP42 (heat shock protein HSP42): null, systematic mutation set, spontaneous direct-repeat hypo-recombination identified using a high-throughput replica-pinning tech PMID:32265288
- MSH3 (mismatch repair protein MSH3): null, classical genetics PMID:8849883
- OPY2 (Opy2p): null, systematic mutation set, spontaneous direct-repeat hypo-recombination identified using a high-throughput replica-pinning tech PMID:32265288
- PLS1 (Pls1p): null, systematic mutation set, spontaneous direct-repeat hypo-recombination identified using a high-throughput replica-pinning tech PMID:32265288
- FUN12 (translation initiation factor eIF5B): null, systematic mutation set, spontaneous direct-repeat hypo-recombination identified using a high-throughput replica-pinning tech PMID:32265288
- SPE2 (adenosylmethionine decarboxylase SPE2): null, systematic mutation set, spontaneous direct-repeat hypo-recombination identified using a high-throughput replica-pinning tech PMID:32265288
- BUD19 (Dubious open reading frame; unlikely to encode a functional protein, based on available experimental and comparative sequence data; not conserved in closely related Saccharomyces species; 88% of ORF overlaps the verified gene RPL39; diploid mutant displays a weak budding pattern phenotype in a systematic assay): null, systematic mutation set, spontaneous direct-repeat hypo-recombination identified using a high-throughput replica-pinning tech PMID:32265288
- HIS7 (imidazoleglycerol-phosphate synthase): null, systematic mutation set, spontaneous direct-repeat hypo-recombination identified using a high-throughput replica-pinning tech PMID:32265288
- SMC5 (DNA repair ATPase SMC5): conditional, classical genetics, permissive temperature, significantly reduced survival rates (15 ± 6%) compared to WT (55 ± 12.4%) when a single site-specif PMID:42597752
- SWH1 (oxysterol-binding protein related protein SWH1): null, systematic mutation set, spontaneous direct-repeat hypo-recombination identified using a high-throughput replica-pinning tech PMID:32265288
- SNF6 (Snf6p): null, systematic mutation set, spontaneous direct-repeat hypo-recombination identified using a high-throughput replica-pinning tech PMID:32265288
- IRC19 (Irc19p): null, classical genetics, recombination frequency is significantly reduced in the null mutant using several DSB repair assays PMID:38995433
- REC104 (Rec104p): null, systematic mutation set, spontaneous direct-repeat hypo-recombination identified using a high-throughput replica-pinning tech PMID:32265288
- ATP1 (F1F0 ATP synthase subunit alpha): null, systematic mutation set, spontaneous direct-repeat hypo-recombination identified using a high-throughput replica-pinning tech PMID:32265288
- YBL065W: null, systematic mutation set, spontaneous direct-repeat hypo-recombination identified using a high-throughput replica-pinning tech PMID:32265288
- RAD52 (recombinase RAD52): null, classical genetics PMID:8849883; reduction of function, classical genetics, G2/M phase | nocodazole (15μg/ml), ligation step of homologous recombination does not occur during G2/M phase, while strand invasion an PMID:32083180; null, systematic mutation set, spontaneous direct-repeat hypo-recombination identified using a high-throughput replica-pinning tech PMID:32265288
- RPD3 (histone deacetylase RPD3): null, classical genetics, decreased extrachromosomal rDNA circle (ERC) formation due to decreased rDNA recombination PMID:22621897
- URA2 (bifunctional carbamoylphosphate synthetase/aspartate transcarbamylase): null, systematic mutation set, spontaneous direct-repeat hypo-recombination identified using a high-throughput replica-pinning tech PMID:32265288
- SPT21 (Spt21p): null, systematic mutation set, spontaneous direct-repeat hypo-recombination identified using a high-throughput replica-pinning tech PMID:32265288
- SNO1 (putative pyridoxal 5'-phosphate synthase): null, systematic mutation set, spontaneous direct-repeat hypo-recombination identified using a high-throughput replica-pinning tech PMID:32265288
- BRE1 (E3 ubiquitin-protein ligase BRE1): null, classical genetics, survival reduced from ~80% in wt to ~55% in the null mutant after an HO-induced DSB at MATa sequence PMID:36912886; reduction of function, classical genetics, survival reduced from ~80% in wt to ~55% in the mutant after an HO-induced DSB at MATa sequences ins PMID:36912886
- SLX5 (SUMO-targeted ubiquitin ligase complex subunit SLX5): null, systematic mutation set, spontaneous direct-repeat hypo-recombination identified using a high-throughput replica-pinning tech PMID:32265288
- CYS4 (cystathionine beta-synthase CYS4): null, systematic mutation set, spontaneous direct-repeat hypo-recombination identified using a high-throughput replica-pinning tech PMID:32265288
- OST4 (olichyl-diphosphooligosaccharide--protein glycotransferase OST4): null, systematic mutation set, spontaneous direct-repeat hypo-recombination identified using a high-throughput replica-pinning tech PMID:32265288
- YME1 (i-AAA protease YME1): null, systematic mutation set, spontaneous direct-repeat hypo-recombination identified using a high-throughput replica-pinning tech PMID:32265288
- BDF1 (chromatin-binding protein BDF1): null, systematic mutation set, spontaneous direct-repeat hypo-recombination identified using a high-throughput replica-pinning tech PMID:32265288; null, classical genetics, relative integration rate of URA3 cassette at two independent loci is reduced from ~30% in wt cells  PMID:34056863; reduction of function, classical genetics, significant reduction in the relative recombination efficiency from ~35% in wt cells to ~5% in the m PMID:34056863; 3 more
- YDR535C: null, systematic mutation set, spontaneous direct-repeat hypo-recombination identified using a high-throughput replica-pinning tech PMID:32265288
- RAD51 (recombinase RAD51): reduction of function, classical genetics, G2/M phase | nocodazole (15μg/ml), ligation step of homologous recombination does not occur during G2/M phase due to the absence of str PMID:32083180; reduction of function, classical genetics, G2/M phase | nocodazole (15μg/ml), ligation step of homologous recombination does not occur during G2/M phase, while strand invasion an PMID:32083180; null, classical genetics, 10-fold decrease in gene conversion rate compared to wt cells using a lys2BA::URA3::lys2BG direct re PMID:37331807
- MDM34 (ERMES complex subunit MDM34): null, systematic mutation set, spontaneous direct-repeat hypo-recombination identified using a high-throughput replica-pinning tech PMID:32265288
- YOL013W-B: null, systematic mutation set, spontaneous direct-repeat hypo-recombination identified using a high-throughput replica-pinning tech PMID:32265288
- YCL021W-A (uncharacterized protein): null, systematic mutation set, spontaneous direct-repeat hypo-recombination identified using a high-throughput replica-pinning tech PMID:32265288
- ERG28 (Erg28p): null, systematic mutation set, spontaneous direct-repeat hypo-recombination identified using a high-throughput replica-pinning tech PMID:32265288
- LOC1 (Loc1p): null, systematic mutation set, spontaneous direct-repeat hypo-recombination identified using a high-throughput replica-pinning tech PMID:32265288
- DAL81 (Dal81p): null, systematic mutation set, spontaneous direct-repeat hypo-recombination identified using a high-throughput replica-pinning tech PMID:32265288
- GCN4 (amino acid starvation-responsive transcription factor GCN4): null, systematic mutation set, spontaneous direct-repeat hypo-recombination identified using a high-throughput replica-pinning tech PMID:32265288
- RAD55 (putative DNA-dependent ATPase RAD55): null, systematic mutation set, spontaneous direct-repeat hypo-recombination identified using a high-throughput replica-pinning tech PMID:32265288
- MDM20 (Mdm20p): null, systematic mutation set, spontaneous direct-repeat hypo-recombination identified using a high-throughput replica-pinning tech PMID:32265288
- HST4 (NAD-dependent histone deacetylase HST4): null, systematic mutation set, spontaneous direct-repeat hypo-recombination identified using a high-throughput replica-pinning tech PMID:32265288
- THO2 (Tho2p): null, homozygous diploid, decreased levels of PCR-mediated gene conversion PMID:19503795
- VMA21 (Vma21p): null, systematic mutation set, spontaneous direct-repeat hypo-recombination identified using a high-throughput replica-pinning tech PMID:32265288
- TPM1 (tropomyosin TPM1): null, systematic mutation set, spontaneous direct-repeat hypo-recombination identified using a high-throughput replica-pinning tech PMID:32265288
- HHO1 (histone H1): null, classical genetics, cells lacking Hho1p form fewer Holliday junction intermediates PMID:18179596
- MET22 (3'(2'),5'-bisphosphate nucleotidase): null, systematic mutation set, spontaneous direct-repeat hypo-recombination identified using a high-throughput replica-pinning tech PMID:32265288
- YHL041W (uncharacterized protein): null, systematic mutation set, spontaneous direct-repeat hypo-recombination identified using a high-throughput replica-pinning tech PMID:32265288
- ATP11 (Atp11p): null, systematic mutation set, spontaneous direct-repeat hypo-recombination identified using a high-throughput replica-pinning tech PMID:32265288
- SWI6 (transcriptional regulator SWI6): null, systematic mutation set, spontaneous direct-repeat hypo-recombination identified using a high-throughput replica-pinning tech PMID:32265288
- HEF3 (translation elongation factor EF-3): null, systematic mutation set, spontaneous direct-repeat hypo-recombination identified using a high-throughput replica-pinning tech PMID:32265288
- RAD54 (DNA-dependent ATPase RAD54): null, systematic mutation set, spontaneous direct-repeat hypo-recombination identified using a high-throughput replica-pinning tech PMID:32265288
- ACO2 (aconitate hydratase ACO2): null, systematic mutation set, spontaneous direct-repeat hypo-recombination identified using a high-throughput replica-pinning tech PMID:32265288
- POP2 (CCR4-NOT core DEDD family RNase subunit POP2): null, systematic mutation set, spontaneous direct-repeat hypo-recombination identified using a high-throughput replica-pinning tech PMID:32265288
- AHC1 (Ahc1p): null, systematic mutation set, spontaneous direct-repeat hypo-recombination identified using a high-throughput replica-pinning tech PMID:32265288
- PMD1 (Pmd1p): null, systematic mutation set, spontaneous direct-repeat hypo-recombination identified using a high-throughput replica-pinning tech PMID:32265288
- SAE2 (ssDNA endodeoxyribonuclease SAE2): reduction of function, classical genetics PMID:18042458; reduction of function, classical genetics, 8.5-fold increase relative to vector PMID:18042458
- PRM4 (pheromone-regulated protein PRM4): null, systematic mutation set, spontaneous direct-repeat hypo-recombination identified using a high-throughput replica-pinning tech PMID:32265288
- VTH1 (signal sequence-binding protein): null, systematic mutation set, spontaneous direct-repeat hypo-recombination identified using a high-throughput replica-pinning tech PMID:32265288
- ARG2 (acetyl-CoA:L-glutamate N-acetyltransferase): null, systematic mutation set, spontaneous direct-repeat hypo-recombination identified using a high-throughput replica-pinning tech PMID:32265288
- YKE2 (tubulin-binding prefolding complex subunit YKE2): null, systematic mutation set, spontaneous direct-repeat hypo-recombination identified using a high-throughput replica-pinning tech PMID:32265288
- PRP19 (E3 ubiquitin-protein ligase PRP19): unspecified, classical genetics PMID:1465105
- RPL37B (60S ribosomal protein eL37 RPL37B): null, systematic mutation set, spontaneous direct-repeat hypo-recombination identified using a high-throughput replica-pinning tech PMID:32265288
- YDL187C: null, systematic mutation set, spontaneous direct-repeat hypo-recombination identified using a high-throughput replica-pinning tech PMID:32265288
- RSM7 (mitochondrial 37S ribosomal protein uS7m RSM7): null, systematic mutation set, spontaneous direct-repeat hypo-recombination identified using a high-throughput replica-pinning tech PMID:32265288
- VRP1 (Vrp1p): null, systematic mutation set, spontaneous direct-repeat hypo-recombination identified using a high-throughput replica-pinning tech PMID:32265288
- LAM4 (Lam4p): null, systematic mutation set, spontaneous direct-repeat hypo-recombination identified using a high-throughput replica-pinning tech PMID:32265288
- RIM1 (Rim1p): null, systematic mutation set, spontaneous direct-repeat hypo-recombination identified using a high-throughput replica-pinning tech PMID:32265288
- AAT2 (aspartate transaminase AAT2): null, systematic mutation set, spontaneous direct-repeat hypo-recombination identified using a high-throughput replica-pinning tech PMID:32265288
- YNL011C (uncharacterized protein): null, systematic mutation set, spontaneous direct-repeat hypo-recombination identified using a high-throughput replica-pinning tech PMID:32265288
- RAD50 (MRX complex DNA-binding subunit): null, systematic mutation set, spontaneous direct-repeat hypo-recombination identified using a high-throughput replica-pinning tech PMID:32265288
- POS5 (NADH kinase): null, systematic mutation set, spontaneous direct-repeat hypo-recombination identified using a high-throughput replica-pinning tech PMID:32265288
- CCW12 (Ccw12p): null, systematic mutation set, spontaneous direct-repeat hypo-recombination identified using a high-throughput replica-pinning tech PMID:32265288
- LIN1 (U5 snRNP complex subunit LIN1): null, systematic mutation set, spontaneous direct-repeat hypo-recombination identified using a high-throughput replica-pinning tech PMID:32265288
- NFI1 (SUMO ligase NFI1): null, classical genetics, reduction in spontaneous recombination PMID:23122649
- HAM1 (nucleoside triphosphate pyrophosphohydrolase HAM1): null, systematic mutation set, spontaneous direct-repeat hypo-recombination identified using a high-throughput replica-pinning tech PMID:32265288
- PGD1 (Pgd1p): null, classical genetics, direct-repeat recombination PMID:8849881
- RQT4 (Rqt4p): null, systematic mutation set, spontaneous direct-repeat hypo-recombination identified using a high-throughput replica-pinning tech PMID:32265288
- NUP84 (Nup84p): null, systematic mutation set, spontaneous direct-repeat hypo-recombination identified using a high-throughput replica-pinning tech PMID:32265288
- FOB1 (replication fork barrier binding protein FOB1): null, classical genetics, reduction in Hot1p mediated recombination PMID:10230397; unspecified, heterozygous diploid, reduction in Hot1p mediated recombination PMID:10230397; null, homozygous diploid, decreased mitotic rDNA recombination PMID:18584028
- HOL1 (Hol1p): null, systematic mutation set, spontaneous direct-repeat hypo-recombination identified using a high-throughput replica-pinning tech PMID:32265288
- BOI1 (Boi1p): null, systematic mutation set, spontaneous direct-repeat hypo-recombination identified using a high-throughput replica-pinning tech PMID:32265288
- RPN4 (stress-regulated transcription factor RPN4): null, systematic mutation set, spontaneous direct-repeat hypo-recombination identified using a high-throughput replica-pinning tech PMID:32265288
- SIP3 (Sip3p): null, systematic mutation set, spontaneous direct-repeat hypo-recombination identified using a high-throughput replica-pinning tech PMID:32265288
- BUB3 (Bub3p): null, systematic mutation set, spontaneous direct-repeat hypo-recombination identified using a high-throughput replica-pinning tech PMID:32265288
- YLR361C-A (uncharacterized protein): null, systematic mutation set, spontaneous direct-repeat hypo-recombination identified using a high-throughput replica-pinning tech PMID:32265288
- MFT1 (Mft1p): null, homozygous diploid, decreased levels of PCR-mediated gene conversion PMID:19503795
- OPI3 (bifunctional phosphatidyl-N-methylethanolamine N-methyltransferase/phosphatidyl-N-dimethylethanolamine N-methyltransferase): null, systematic mutation set, spontaneous direct-repeat hypo-recombination identified using a high-throughput replica-pinning tech PMID:32265288
- IRE1 (bifunctional endoribonuclease/protein kinase IRE1): null, systematic mutation set, spontaneous direct-repeat hypo-recombination identified using a high-throughput replica-pinning tech PMID:32265288
- SLX4 (Slx4p): null, classical genetics, decreased mitotic rDNA recombination PMID:18471978
- YOR302W (uncharacterized protein): null, systematic mutation set, spontaneous direct-repeat hypo-recombination identified using a high-throughput replica-pinning tech PMID:32265288
- RPL22A (60S ribosomal protein eL22 RPL22A): null, systematic mutation set, spontaneous direct-repeat hypo-recombination identified using a high-throughput replica-pinning tech PMID:32265288
- RNR4 (ribonucleotide-diphosphate reductase subunit RNR4): null, systematic mutation set, spontaneous direct-repeat hypo-recombination identified using a high-throughput replica-pinning tech PMID:32265288

Further genes annotated to more specific terms (7):
MMS1 RAD5 CTF4 CHL1 CSM2 ECO1 MMS22
